stereocilium bundle tip
Homo sapiens, Harmonizome dataset COMPARTMENTS Curated Protein Localization Evidence Scores

The end of a stereocilium bundle, distal to the site of the bundle's attachment to the apical cell surface. (Gene Ontology, GO_0032426)

Set type: cellular component
Association: protein-cellular component associations by integrating evidence from manual literature curation
Measurement: association by literature curation

Genes (9):
STRC, STRCP1, CEACAM16, LHFPL5, MYO3B, TMC1, TMC2, ESPN, MYO3A
